GO term: white fat cell differentiation
Species: Mus musculus
Database: Gene Ontology annotations
Description: The process in which a relatively unspecialized cell acquires specialized features of a white adipocyte, an animal connective tissue cell involved in energy storage. White adipocytes have cytoplasmic lipids arranged in a unique vacuole.
Identifier: GO:0050872
Synonyms: white adipocyte cell differentiation; white adipocyte differentiation
Parent terms: is a fat cell differentiation
Aspect: biological process
Evidence codes: IBA biological aspect of ancestor; IDA direct assay; IEA electronic annotation; IEP expression pattern; IGI genetic interaction; IMP mutant phenotype; ISO sequence orthology

Genes annotated directly (25):
- Ncor2 (nuclear receptor co-repressor 2): acts upstream of or within, IMP (results in acquisition of features of white adipocyte) PMID:19066220
- Ctbp1 (C-terminal binding protein 1): involved in, IDA PMID:18483224
- Ctbp2 (C-terminal binding protein 2): involved in, IDA PMID:18483224
- Per2 (period circadian clock 2): involved in, IMP PMID:21035761
- Snai2 (snail family zinc finger 2): acts upstream of or within, IMP (occurs in white fat; results in acquisition of features of white adipocyte) PMID:17905753
- Fabp4 (fatty acid binding protein 4, adipocyte): acts upstream of or within, IDA (results in acquisition of features of adipocyte) PMID:18492766
- Adig (adipogenin): involved in, IEP PMID:15567149; IDA PMID:41196993; IBA
- Fgf10 (fibroblast growth factor 10): acts upstream of or within, IMP (occurs in white fat; results in acquisition of features of white adipocyte) PMID:11959839; IMP (occurs in embryo; results in acquisition of features of white adipocyte) PMID:15130516; IMP (occurs in white fat; results in acquisition of features of white adipocyte) PMID:15130516
- Pparg (peroxisome proliferator activated receptor gamma): acts upstream of or within, IDA PMID:18492766
- Tbl1xr1 (Tbl1x/y related 1): acts upstream of or within, IMP PMID:23499424
- Tle3 (transducin-like enhancer of split 3): involved in, IEA; ISO
- Prdm16 (PR domain containing 16): involved in, IDA PMID:18483224
- Scd1 (stearoyl-Coenzyme A desaturase 1): acts upstream of or within, IDA (results in acquisition of features of adipocyte) PMID:18492766
- Pdgfra (platelet derived growth factor receptor, alpha polypeptide): acts upstream of or within, IMP PMID:28049691
- Wfdc21 (WAP four-disulfide core domain 21): acts upstream of or within, IDA (results in acquisition of features of adipocyte) PMID:18492766
- Sirt1 (sirtuin 1): involved in, IMP PMID:15175761
- Atf2 (activating transcription factor 2): involved in, IGI with Creb5 PMID:19948881; IMP PMID:19948881
- Lncbate10 (brown adipose tissue enriched long noncoding RNA 10): acts upstream of or within, IMP PMID:28763438
- Retreg1 (reticulophagy regulator 1): acts upstream of or within, IDA PMID:31446166
- Ffar4 (free fatty acid receptor 4): involved in, IDA PMID:31761534; IEA; ISO
- Cebpa (CCAAT/enhancer binding protein alpha): acts upstream of or within, IMP (occurs in embryo) PMID:15130516; IMP (occurs in white fat) PMID:15130516
- Zfp423 (zinc finger protein 423): involved in, IMP PMID:20200519
- Npr2 (natriuretic peptide receptor 2): involved in, IMP PMID:32901096
- Sack1a (scaffolding CK1 anchoring protein A): involved in, IMP PMID:35931121
- Creb5 (cAMP responsive element binding protein 5): involved in, IGI with Atf2 PMID:19948881; IMP PMID:19948881
